Organism: Homo sapiens
Source: DISEASES (Jensen lab), knowledge channel; confidence from 1 to 5

Genes annotated directly (1):
- ANKRD11 (ankyrin repeat domain 11): confidence 5, MedlinePlus

Term: KBG syndrome
A syndrome that is characterized by short stature, moderate to severe degrees of mental retardation, developmental abnormalities of the limbs, bones of the spine (vertebrae), extremities, and/or underdevelopment of the bones of the skeleton.
Identifier: DOID:14780
Synonyms: KBGS; Short stature, characteristic facies, macrodontia, mental retardation, and skeletal anomalies
Parent terms: is a spinal disease; is a bone development disease; is a intellectual disability; is a syndrome; is a Facies; is a Multiple Abnormalities; is a Tooth Abnormalities
